THAP3 (THAP domain containing 3)
Homo sapiens, ChEA3 tissue library, heart

Content: genes co-expressed with the factor in samples of this tissue

Co-expressed genes (300):
ZNF593, CFAP410, PPP1R35, ZNF205, STUB1, JMJD8, CBY1, OR7E38P, GFER, BCL7C, PLEKHO1, TMEM256, RNF126, BAHD1, CWC15, EEF1D, GABARAP, CHCHD5, POLR1H, EIF2B2, NUDT14, RITA1, ARHGEF25, ST6GALNAC6, YPEL3,
CCM2L, AP003419.11, FAM161B, C14orf93, ANXA2R, UBE2L3, EMC9, NAA60, SMCO4, MSH5-SAPCD1, OGFOD2, SMIM26, CTNNBIP1, AK1, NUBP2, EMG1, ATG101, PELI3, PHKG2, MRPL46, RNF166, ZSWIM9, EEF2KMT, MDP1, NKX6-2,
ZNF316, THTPA, CCNQ, BRD3OS, TMEM139, GPS2, TMEM265, VPS51, NEURL4, ANG, MRPS2, TEN1-CDK3, ERVK3-1, MTLN, GPR162, NSFL1C, ABHD16A, SERGEF, ABHD11, SERHL2, ZDHHC4, SLX1A, MRPL36, MED4, TICAM2,
TGFBR3L, RP13-512J5.1, RP11-574K11.31, RNASE4, ZNF341, C6orf47, RPL13, LIAT1, SULT1A4, NBDY, RASA4CP, RIPOR1, LSM1, ASRGL1, PGAM2, POLD4, TZMP1, MAFIP, DUS2, LILRA5, NOL12, RP11-434D12.1, NANOS1, GBGT1, ZBTB45,
SULT1A3, MNAT1, AP000347.4, SLC25A18, PCBP2, RP11-108M9.5, RP11-195F19.5, UCHL3, TRIOBP, SP140, MED8, ZCCHC17, HAUS5, CCDC197, SLX1B, FAM53C, AAMDC, APIP, TMEM62, PRR34, NRN1L, OVCA2, FXYD6-FXYD2, ZBED1, CBR3,
KCNE5, PLB1, RPL23AP65, AL365273.1, LILRA1, ORAI3, PINK1, POLDIP2, ING5, SLC25A1P5, GFOD3P, PSMD7, ALKBH6, CENPBD1P, TCP10L, ADIRF, SNAPC5, ZNF32, APOBEC3A, UBOX5, CHMP6, MAPK8IP1, L3MBTL2, Z97634.3, PIGBOS1,
COX20, WHR1, IQSEC3, INCA1, GPN1, HOXB7, UGT2B11, RELT, MMP24OS, MYG1, KCNE3, KIZ, RP11-515E23.1, ADAD2, SPNS3, RBFA, DENND6B, ADAP2, SUV39H1, DHRS4, MBLAC1, RPL23AP1, PSMB3, NDUFV2, EOLA2,
TMEM102, AC241585.1, HSD17B3, U47924.6, PLA2G15, MED11, OS9, KIF9, LILRA3, RP11-949J7.8, CCDC175, SELENON, KIAA0040, KCNE2, CARHSP1, POMT1, DAGLA, RP3-454G6.2, RAB1B, MANEAL, RP11-159D12.5, TEKT4, CELF6, C1QTNF9B, RP11-274B21.12,
RPL23AP49, NINJ2, CD96, OR7E14P, LGALS9, RPL13AP7, KCNK15, RP11-23J9.7, FAM86EP, ZNF23, FAM182B, CD99P1, PGPEP1L, MISFA, RP11-467J12.4, RCC1L, RP11-106M3.2, ADH1C, CTD-2574D22.6, OCEL1, BCORP1, STRIP1, ARL6IP4, ADGRG3, TMEM191A,
AC005752.10, DEXI, PCBP2P1, TMEM128, KDM8, RP11-104G3.2, CMTM2, DIRC3, HLA-J, RP11-261C10.7, SLC25A52, CD48, TTC36, TMEM191B, CDK3, SEC16B, RP11-795F19.5, RP11-903H12.5, C3orf86P, ZC3H10, ATE1OSP, C10orf143, RAET1G, OR7E47P, AC145212.1,
FSIP1, RIOX1, NPIPP1, C20orf204, RNF2P1, SRARP, WDR77, ABCB1, SLC50A1, LRCOL1, REP15, SRP54-AS1, CT62, ANKRD20A11P, NBEAP1, SCAMP1, HOXA4, OR2A20P, ZFP92, FAM187A, CALHM6, RP3-461F17.3, AARSD1, PDXDC1, RAB28P5,
RASA4DP, FLVCR2, SLC38A3, DNAAF19, PRPF18, NUPR2, RP11-392E22.9, PIK3R6, TRDC, SLC6A17, RP5-937E21.8, SKOR1, RP11-111F5.5, AGAP10P, RHBDL2, TSTD3P, VPS11, CYP4F35P, RP11-6L6.2, ATP2C2, HSD17B6, FKBP4, TPBGL, DNASE1L2, CPO
